Organism: Mus musculus
Source: miEAA, GO Annotations indirect mature

microRNAs (13):
mmu-miR-1187, mmu-miR-466a-5p, mmu-miR-466d-5p, mmu-miR-466e-5p, mmu-miR-466h-5p, mmu-miR-466i-5p, mmu-miR-466j, mmu-miR-466k, mmu-miR-466l-5p, mmu-miR-466m-5p, mmu-miR-466n-5p, mmu-miR-466p-5p, mmu-miR-669m-5p

microRNA set: vesicle targeting, trans-Golgi to endosome (GO:0048203)
